autosomal dominant distal hereditary motor neuronopathy 3
Homo sapiens, Alliance of Genome Resources disease annotations

An autosomal dominant distal hereditary motor neuronopathy that has material basis in heterozygous mutation in the gene encoding heat-shock 27-kD protein-1 (HSPB1) on chromosome 7q11.23.

Identifier: DOID:0111207
Synonyms: DHMN2B; distal hereditary motor neuronopathy, Harding type IIB; distal hereditary motor neuronopathy type 2B; distal hereditary motor neuropathy, Harding type IIB; distal hereditary motor neuropathy type 2B; distal hereditary motor neuropathy, type IIB
Parent terms: is a autosomal dominant distal hereditary motor neuronopathy
Evidence codes: IAGP association of genotype and phenotype

Associated genes (1):
- HSPB1 (heat shock protein family B (small) member 1): implicated, IAGP
